Therapeutic Target Database, successful target

Drugs by highest clinical status
Approved: Ivermectin (activator); Moxidectin  (modulator)

Function: As postsynaptic receptors within the crustacean stomatogastric ganglion.
Class: Ion transport
Synonyms: Glutamate-gated chloride channel
Gene: Onchoc GluCl
Target: Onchocerca Glutamate-gated chloride channel (Onchoc GluCl)
